GO term: chromatin insulator sequence binding
Species: Canis lupus familiaris
Database: Gene Ontology annotations
Description: Binding to a chromatin insulator sequence, a DNA sequence that prevents enhancer-mediated activation or repression of transcription.
Identifier: GO:0043035
Parent terms: is a chromatin DNA binding
Aspect: molecular function
Evidence codes: IEA electronic annotation

Genes annotated directly (1):
- CTCF (CCCTC-binding factor): enables, IEA
